Gene list: sarcolemma
Species: Homo sapiens
Database: Harmonizome dataset GO Cellular Component Annotations 2015
Description: The outer membrane of a muscle cell, consisting of the plasma membrane, a covering basement membrane (about 100 nm thick and sometimes common to more than one fiber), and the associated loose network of collagen fibers. (Gene Ontology, GO_0042383)
Link: http://amigo.geneontology.org/amigo/term/GO:0042383
Set type: cellular component

Genes (74):
ANK2, CAV3, SNTB1, SCN5A, AHNAK2, DTNA, COL6A2, VCAM1, DLG1, CD59, ANXA2, ANXA1, ANK3, ABCC9, ITGB1, SYNC, SNTA1, ATP1B1, KRT19, SGCG, KCND3, CA4, SLC8B1, DYSF, ALOX12,
SSPN, BGN, CAMK2D, SLMAP, CLCN1, SGCB, CCDC78, LAMA2, FLOT1, SGCE, SLC27A6, SNTG2, FXYD1, FLNC, FGF6, TRIM72, CACNA1H, KCNJ8, DTNBP1, SLC8A1, SGCA, PGM5, ATP1A1, NOS1, CIB1,
PPP3R1, PLEC, DMD, DES, ITGA7, NOS1AP, SGCZ, AQP1, FKRP, COL6A3, CIB2, DAG1, COL6A1, ANK1, SLC8A3, OPRM1, CACNB2, AHNAK, BSG, LAMP1, PPP3CA, SGCD, KRT8, MYOT
